CHiP NR0B1-18358816
Mus musculus, Enrichr library ESCAPE

Study: PMID:18358816
Set type: gene sets from embryonic stem cell studies: binding targets, perturbation responses, interactions and screen hits
Resource: http://www.maayanlab.net/ESCAPE/

Genes (1689):
1700029M20Rik, 1700030J22Rik, 1700102P08Rik, 1810024B03Rik, 2310022A10Rik, 2410137M14Rik, 40422, 4831426I19RIK, 4930519G04Rik, 4930578I06Rik, 4930583K01Rik, 4931440P22Rik, 4933427E11Rik, 6030445D17Rik, 6820408C15Rik, 8430429K09Rik, 9130230L23Rik, 9630014M24Rik, A230052G05Rik, A2m, A430057M04Rik, A730036I17Rik, A730049H05Rik, A730055C05RIK, A930018P22Rik,
AA536743, Aard, Aars2, Abcb8, Abcc5, Abcg1, Abcg2, Abhd11, Abhd17c, Abhd3, Acadm, Acads, Accs, Ackr3, Ackr5, Aco1, Aco2, Acp5, Acp6, Actb, Actg1, Actr6, Actrt3, Acyp2, Adam19,
Adamts4, Adcy1, Adcy4, Adgra2, Adgre5, Adgrg1, Adipor2, Ado, Adpgk, Adra2a, AF397014, Afmid, Ager, Agpat1, Agtrap, Ahdc1, AI467606, AI595406, AI646023, AI662250, AI846148, Ak1, AK122525, Akap1, Akap12,
Akap19, Akap8, Akr1b10, Akr1c14, Aldh1b1, Aldh1l1, Alg13, Alkbh7, Alpl, Amacr, Amdhd2, Ammecr1l, Ampd3, Amt, Ankle2, Ankmy2, Ankrd10, Ankrd37, Ankrd39, Ankrd52, Ankrd6, Ankrd9, Ano6, Ano9, Anp32a,
Ap1g2, Ap1s1, Ap5s1, Apoa2, Apobec1, Apoc1, Apoe, Aqp3, Aqp5, Arf1, Arhgap12, Arhgap22, Arhgap9, Arhgef19, Arl15, Arl5b, Arl6ip5, Armc12, Armcx1, Arrb1, Arsa, Arv1, Asap3, Asb16, Ash2l,
Asic4, Asns, Aspm, Ass1, Asxl1, Atad2b, Atat1, Atcay, Atg10, Atg101, Atg14, Atg2a, Atg9b, Atn1, Atoh1, Atp10d, Atp11b, Atp1a1, Atp1a3, Atp1b1, Atp2a2, Atp5f1a, Atp5f1b, Atp5f1c, Atp5f1e,
Atp5mc1, Atp5mc3, Atp5mg, Atp5pf, Atp5po, Atp6v0b, Atp6v0c, Atpaf1, Atxn7l2, AU023871, AV312086, Avpi1, AW049765, AW822216, AY078069, Aym1, B330016D10Rik, B3gnt7, B430319F04Rik, B4galt6, B530045E10Rik, Baiap2, Bak1, Banp, Basp1,
Baz2a, Bbof1, BC017612, BC018465, BC021614, BC024479, BC025833, BC025920, BC030867, BC031181, BC032204, BC035954, BC043934, BC050777, BC051227, BC051244, BC051628, BC052040, BC057022, BC057371, BC107364, Bcam, Bcat2, Bcl11b, Bcl2a1b,
Bcl2a1d, Bcl3, Bcl9l, Bdkrb1, Bdnf, Becn1, Best3, Bglap2, Bhlhe40, Birc2, Blvra, Bmerb1, Bmf, Bmp4, Bnip1, Brd2, Brf1, Brk1, Brwd1, Bsdc1, Btbd19, Btf3l4, Btg2, Bzw2, C130021I20Rik,
C130026L21Rik, C1qa, C1qc, C1ql1, C1qtnf5, C1qtnf6, C230013L11Rik, C230071H18RIK, C79267, C79407, Ca3, Ca5a, Cabcoco1, Cables2, Cabyr, Cacnb1, Calcoco2, Calhm2, Calr, Calu, Camk2g, Camk2n1, Capns1, Casp3, Casq2,
Castor1, Cavin1, Cavin3, Cbx1, Cbx7, Ccdc127, Ccdc187, Ccdc38, Ccdc57, Ccdc60, Ccdc68, Ccdc85a, Ccdc87, Ccdc93, Cchcr1, Cckar, Ccn1, Ccn2, Ccne1, Ccnt2, Ccp110, Ccr6, Cct4, Cd164, Cd180,
Cd37, Cd38, Cd55, Cd81, Cdc25a, Cdc34, Cdc42ep3, Cdc42ep4, Cdc45, Cdc7, Cdca3, Cdcp2, Cdh1, Cdh24, Cdh3, Cdk2ap2, Cdk5r2, Cdk5rap1, Cdk6, Cdkl3, Cdkn1a, Cdkn1b, Cdnf, Cdx1, Celf2,
Cend1, Cep70, Cept1, Cerkl, Cers6, Cfc1, Cfp, Chchd10, Chd9, Chpt1, Chrm4, Chrna4, Ciao3, Cidec, Cimip3, Cited2, Ckb, Ckmt1, Cks2, Clcf1, Clps, Cltc, Cmas, Cmklr2, Cmtm1,
Cnga1, Cnn3, Cntn2, Coa5, Cobl, Cobll1, Col4a2, Comt, Comtd1, Coq5, Coro2b, Cox10, Cox14, Cox20, Cox5a, Cox5b, Cox6c, Cplx1, Cpsf4l, Cpt1a, Crabp2, Creb3, Cripto, Crispld2, Crk,
Crkl, Cryge, Csrnp1, Csrp1, Cst3, Ctbp2, Ctdsp1, Ctnna1, Ctsb, Ctsf, Cx3cl1, Cxcl14, Cxcr4, Cyb5rl, Cyp2s1, Cyp4f13, Cyrib, D630039A03Rik, D730001G18RIK, D830050J10Rik, D930048N14Rik, Dalrd3, Dbf4, Dbil5, Dclk2,
Dcun1d3, Ddah1, Ddah2, Ddit3, Ddit4, Ddit4l, Ddx54, Dedd, Dedd2, Dennd2b, Dennd2c, Dgcr8, Dgke, Dgkeos, Dgkz, Dhcr24, Dhcr7, Dhrs3, Dhx35, Dido1, Dipk1b, Disc1, Dixdc1, Dlgap3, Dll1,
Dll4, Dnaaf9, Dnah14, Dnai7, Dnajc21, Dnajc27, Dnajc4, Dner, Dnmt3a, Dock1, Dph2, Dph3, Dppa3, Dpys, Dpysl2, Dpysl4, Dram2, Dsn1, Dst, Dusp1, Dusp12, Dusp3, Dusp4, Dusp6, Dync2i2,
Dynlt4, Dyrk3, Dzip1, E130006D01Rik, E2f2, E2f4, Ebf2, Echdc2, Ect2, Edn1, Edn2, Eeig1, Efnb3, Ehbp1l1, Ehd1, Eif1, Eif3l, Eif4e, Eif4e1b, Eif4ebp3, Elavl2, Ell3, Elmo1, Elmod3, Elovl6,
Emb, Emc10, Emc8, Emg1, Emilin1, Enah, Enc1, Eno1, Enoph1, Enpp3, Enpp4, Enpp7, Ensa, Entpd5, Eogt, Hlf, Epb41, Nbl1, Epcip, Epha10, Epha2, Epha4, Ephb2, Ephb3, Ephb4,
Ephx2, Ephx3, Eps8l2, Eras, Erich3, Ermardl2, Ero1a, Erp44, Esrp1, Esrra, Etfa, Etfdh, Etfrf1, Etv4, Etv5, Eva1a, Evl, Evx1, Exoc3l, Eya1, Ezh1, F13b, Faah, Fabp3, Fahd1,
Fam110a, Fam13c, Fam181b, Fam89b, Fam91a1, Fancd2os, Fastkd1, Fastkd5, Fbln1, Fbn2, Fbxl15, Fbxl19, Fbxl6, Fbxo15, Fbxo2, Fbxo27, Fbxo31, Fbxo39, Fbxo42, Fbxo44, Fbxo6, Fchsd2, Fem1b, Fgf1, Fgf18,
Fgf4, Fgf5, Fgfbp1, Fgr, Fh1, Flcn, Flii, Flrt3, Flt3, Fmnl1, Fn1, Folr1, Fos, Foxa1, Foxd3, Foxh1, Foxm1, Foxo1, Frat1, Frem2, Frs2, Fryl, Fscn1, Ftsj1, Ftsj3,
Fubp3, Fundc1, Fxyd2, Fzd10, G0s2, G2e3, Gabbr1, Gabpa, Gad1, Gad2, Gadd45g, Gapdh, Gask1b, Gata6, Gatad2a, Gatd1, Gbp2b, Gbp5, Gbx2, Gcat, Gcn1, Gdap1l1, Gdf3, Gemin4, Gfer,
Galt, Ghdc, Gid8, Gipc2, Gjb3, Gjb4, Gjb5, Gli1, Glis2, Glrx2, Glul, Gm5113, Gm525, Gm839, Gm867, Gmfg, Gmnn, Gna11, Gna12, Gna13, Gnpnat1, Golm1, Got1, Got2, Gpa33,
Gpc4, Gpd1, Gpi1, Gpr12, Gpr139, Gpr152, Gprc5a, Gpsm3, Gramd2a, Grhl3, Grk3, Grn, Grpel1, Grsf1, Grtp1, Gsc, Gse1, Gsta2, Gsta4, Gstm7, Gstp2, Gstt2, Gtpbp4, Guca2a, Gys1,
Gzmm, H1f0, H1f1, H2-Q1, H2ac22, H2ac25, H2ax, H2bc26, H3c1, H3c11, H4c1, Hadh, Hadha, Hadhb, Hagh, Hand1, Has3, Haus1, Haus4, Hck, Ppox, Hcst, Hdac7, Heg1, Hells,
Hemk2, Hes1, Hes3, Hesx1, Hexb, Hexim1, Hhat, Hinfp, Hivep1, Hivep3, Hk3, Hmg20b, Hmga1, Hmgcr, Hmmr, Hmx3, Hnrnpdl, Hnrnph1, Hook2, Hoxa11, Hoxa2, Hoxa9, Hoxb13, Hoxb4, Hoxc10,
Hoxc12, Hpdl, Hs3st3b1, Hs6st1, Hs6st2, Hsd17b11, Hsp90ab1, Hspa12a, Hspa14, Hspa2, Hspa5, Hspa9, Hyal1, Hyal3, Hypk, Icam1, Icmt, Id1, Id2, Idh1, Idua, Ifitm1, Ifitm2, Ifitm5, Ifitm7,
Igf2bp3, Igf2r, Igfbp2, Il11ra1, Il17rd, Il6st, Impa2, Inava, Inha, Rif1, Insyn1, Ints3, Invs, Ip6k1, Iqcg, Irag2, Irf2bpl, Irf6, Irf9, Irx4, Isca1, Isl1, Islr2, Ist1, Itgav,
Itpk1, Itpka, Izumo4, Jade2, Jagn1, Jak3, Jakmip1, Jarid2, Junb, Kank4, Kansl3, Kat2a, Kat7, Katnal1, Kcnf1, Kcnh2, Kcnh3, Kcnh7, Kcnn1, Kcns2, Kcns3, Kcnu1, Kdm2b, Kdm5b, Khdc3,
Khdrbs3, Kif18a, Kifc1, Kifc3, Kin, Kirrel2, Kiss1, Kit, Klf2, Klf9, Klhdc7a, Klhl21, Klk1, Klk15, Klk1b21, Klk1b22, Klk1b24, Klk1b7-ps, Kmo, Kmt5c, Kng2, Krt17, Krt222, Krt42, Kyat1,
Kyat3, Lama1, Lamc2, Laptm5, Lasp1, Ldb1, Ldhb, Ldlrad4, Lefty1, Lefty2, LENG4, Letmd1, Lgr6, Lhx5, Lifr, Liph, Lman2, Lmbr1, Lmbrd2, Lmln, LOC14433, LOC192758, LOC380687, LOC432870, LOC433479,
LOC433801, LOC434197, LOC638345, LOC654470, Lpar4, Lpin1, Lpp, Lrpprc, Lrrc2, Lrrc34, Lrrn2, Lrrtm3, Lurap1l, Ly6c1, Ly6g6c, Ly6g6d, Ly6g6e, Ly6i, Ly75, Lypla1, Lyrm1, Lyrm9, Maco1, Mafb, Magi1,
Magi3, Mall, Man1b1, Map1lc3b, Map2, Map2k3, Map2k3os, Mapk1ip1, Mapk4, Mapkapk2, Masp2, Mat2a, Matcap1, Max, Mb, Mb21d2, Mbtps2, Mcemp1, Mcl1, Mcrip2, Mecom, Med19, Mef2d, Men1, Meox1,
Mesd, Mettl15, Mettl17, Mettl23, Mettl26, Mex3c, Mfrp, Mfsd12, Mgat3, Mgat4e, Mgat4f, MGC117846, MGC99845, Mgrn1, Mgst3, Mia, Mib2, Micos13, Midn, Mief2, Mkrn1, Mllt11, Mllt6, Mlxipl, Mmp11,
Mme, Mmp14, Mmp23, Mmp9, Mob4, Mobp, Mocos, Mov10, Mpc1, Mphosph8, Mpnd, Mpst, Mpz, Mpzl1, Mras, Mreg, Mrm1, Mrpl37, Mrpl52, Mrps12, Mrps23, Msc, Msh6, Msi2, Msmo1,
Msra, Msrb2, Msx2, Mt1, Mt3, Mag, Psap, Mtif3, Mtmr12, Mtnr1a, Mtrf1l, Mtss1, Mtus1, Mup4, Mvp, Mybl2, Mybph, Mycn, Myh14, Myh9, Myl7, Mylpf, Mynn, Myo5a, Myo7b,
Mzf1, N28178, Nabp1, Naca, Nacc2, Nadk, Nadsyn1, Nanog, Nanos3, NAT6, Nav1, Ncbp3, Nceh1, Nck2, Ncor2, Ndc1, Ndor1, Ndrg4, Ndst1, Ndufa12, Ndufaf3, Ndufaf5, Ndufb4, Ndufb6, Ndufs2,
Ndufs7, Ndufv2, Nectin1, Nectin3, Nefl, Nek2, Nelfa, Net1, Neurod1, Neurog1, Neurog2, Nfatc3, Nfatc4, Nfe2l2, Nfib, Nfkbia, Niban1, Nid2, Ninl, Nkain3, Nkain4, Nkg7, Nkiras2, Nkx2-2, Nkx2-3,
Nmt2, Noct, Nodal, Nolc1, Nostrin, Notch1, Notch3, Notch4, Noxo1, Nphp4, Nptx2, Nr0b1, Nr2e3, Nrg4, Nrp1, Nrsn1, Nrsn2, Nsun4, Nsun6, Nt5dc3, Ntn1, Nucks1, Nudt19, Nudt4, Nufip2,
Numbl, Nup50, Nwd1, Nxph3, Nyap1, Oacyl, Oas1a, Oas1d, Oas1g, Oas2, Oat, Oaz2, Ocel1, Ogdh, Ogt, Olfml2a, Olig2, Onecut1, Oplah, Optc, Id3, Osr2, Ost4, Otop1, OTTMUSG00000010673,
Otx2, Oxnad1, Oxt, Pabpc4, Padi2, Pafah1b3, Pafah2, Pagr1a, Paics, Pak1ip1, Pak4, Pank1, Paqr4, Park7, Parp1, Parp16, Parp6, Parvb, Pax6, Pbld1, Pbx2, Pbxip1, Pccb, Pcdh1, Pcdh8,
Pcdhb12, Pcdhb13, Pcdhgc4, Pcdhgc5, Pcgf1, Pcnx4, Pcolce, Pdcl3, Pde6a, Pdgfa, Pdgfb, Pdgfc, Pdgfrb, Pdhb, Pdia5, Pdik1l, Pdk1, Pdlim1, Pdlim4, Pdpk1, Pdpn, Pdxk, Pef1, Peg12, Per2,
Pex2, Pex5, Pfkp, Pgam1, Pgap6, Ggt1, Pgk1, Pgls, Pglyrp1, Pgm2, Phactr1, Phc1, Pheta1, Phf5a, Phtf2, Phyh, Pick1, Pigv, Pigw, Pikfyve, Pim1, Pip4k2a, Pip5k1c, Pipox, Pitpnm1,
Pkia, Pkm, Pla2g10, Pla2g15, Plcb3, Pld4, Plekhf1, Plekhg2, Plekhg3, Plekhg5, Plin2, Plin3, Plk3, Plscr1, Pltp, Plxnb1, Pm20d1, Pmepa1, Pnrc2, Rpa2, Porcn, Pou2f1, Pou2f3, Pou3f1, Pou5f1,
Ppcs, Ppdpf, Ppfibp2, Ppif, Ppil2, Ppip5k1, Ppm1k, Ppp1r10, Ppp1r14b, Ppp1r14d, Ppp1r15b, Ppp1r16a, Ppp1r3b, Ppp1r9b, Ppp2r5b, Ppp4r3a, Pptc7, Praf2, Prdx2, Prdx3, Prdx6, Mbp, Primpol, Rax, Prmt8,
Prop1, Prps1, Prss48, Psd, Psen2, Psmb3, Psmd13, Psrc1, Ptcd3, Ptch1, Ptdss2, Ptf1a, Ptger1, Ptger2, Ptges2, Ptgfrn, Ptgr2, Ptpn12, Pttg1ip, Pura, Pygm, R3hdm1, Rab12, Rab18, Rab20,
Rab30, Rab34, Rab38, Rab3il1, Rab4b, Rab8a, Rabif, Rac2, Rad23a, Rad9a, Raet1a, Raf1, Rai1, Rangrf, Rarb, Rarg, Rasa4, Rasgrp2, Rassf1, Rb1cc1, Rbbp5, Rbbp7, Rbm14, Rbm41, Rbpms2,
Rcn1, Rcan1, Rcor2, Rdh1, Rdh7, Rdx, Reep3, Ren1, Ren2, Reno1, Rerg, Rest, Retsat, Rfx4, Rgs14, Rhbdd2, Rhd, Rhebl1, Rhno1, Rhoa, Rhof, Rhox11, Rigi, Rin2, Ripk3, Rita1,
Rlim, Rmnd5b, Rnase4, Rnaseh2a, Rnaseh2b, Rnasel, Rnd2, Rnd3, Rnf10, Rnf135, Zfp36, Rnf182, Rnf185, Rnf2, Rnf227, Rnf4, Rnf44, Rnf5, Ror1, Rpap1, Rpl17, Rpl19, Rpl23a, Rpl36, Rpl37a,
Rpl7a, Rpp25, Rps10, Rps14, Rps26, Rps6ka3, Rreb1, Rsad1, Rtel1, Rtl8b, Rtl8c, Rtp4, Rundc3a, Rusc2, Ruvbl2, Rybp, Ryr2, Cabp1, S1pr2, Saa3, Sacm1l, Sall2, Sall4, Samd4b, Samm50,
Samtor, Sars1, Sars2, Satb1, Satb2, Sbno2, Scara5, Scarb2, Scd1, Scd2, Scgb3a1, Scn1b, Scrt1, Sdha, Sdhb, Sdhc, Sdhd, Sdr9c7, Tdh, Sec61g, Secisbp2, Selenoh, Selenok, Sema4b, Sema4d,
Sema4g, Sephs2, Sepsecs, Serbp1, Serf2, Spic, Sertad3, Sesn2, Set, Setdb1, Sf3b4, Sfmbt2, Sfrp1, Sftpd, Sgk1, Sgo1, Sgpl1, Spp1, Sh2b1, Sh2b3, Sh3bp1, Shc4, Shcbp1l, Shf, Shisa2,
Shmt1, Shroom3, Sirpa, Sirt3, Siva1, Six2, Six3, Skor1, Slc11a1, Slc12a4, Slc12a7, Slc12a9, Slc13a2, Slc15a1, Slc16a6, Slc19a2, Slc19a3, Slc20a1, Slc23a2, Slc25a1, Slc25a3, Slc25a36, Slc25a39, Slc25a4, Slc25a40,
Slc25a5, Slc26a2, Slc26a9, Slc27a2, Slc28a1, Slc29a1, Slc29a2, Slc2a3, Slc2a9, Slc30a3, Slc35f2, Slc37a2, Slc39a14, Slc39a4, Slc3a2, Slc41a1, Slc44a1, Slc44a2, Slc44a3, Slc44a4, Slc47a1, Slc4a8, Slc4a9, Slc52a3, Slc5a11,
Slc68a1, Slc6a1, Slc6a6, Slc6a7, Slc6a8, Slc7a3, Slc7a7, Slc7a9, Slc9a2, Slco4a1, Slco5a1, Slit2, Smad7, Smap2, Smarcd2, Smc3, Smg1, Smim11, Smim7, Smndc1, Sms, Snap23, Sncg, Snrnp200, Snx10,
Snx11, Snx18, Socs2, Socs3, Sorbs1, Sos1, Sox13, Sox15, Sox2, Sox30, Sox7, Sp3, Spaca6, Spag7, Sparc, Spata2l, Spats1, Spc24, Spc25, SPIN, Spint1, Spire2, Spmap1, Sppl3, Spred1,
Spred2, Spry2, Spry4, Spsb4, Sptbn2, Src, Srd5a3, Srebf2, Srms, Srp14, Srrm3, St8sia1, Stac2, Stard5, Stat5a, Steap3, Stk11, Stk35, Stk38, Stmn1, Stmn2, Stmn3, Stra8, Strm, Stub1,
Styxl2, Sulf1, Sulf2, Sult4a1, Sumo2, Sumo3, Sun1, Sun2, Surf6, Susd2, Susd6, Syncrip, Syngr3, Syngr4, Szrd1, T, T2, Taar2, Tab1, Taf8, Tagln2, Tagln3, Tal1, Tango2, Tbc1d10b,
Tbc1d13, Tbc1d9, Tbl1x, Tbl1xr1, Tbrg1, Tbx10, Tbx20, Tbx3, Tbxas1, Tcam1, Tcea1, Tcea3, Tcf15, Tcf19, Tcf3, Tcl1, Tcn2, Tcp11, Tdrd3, Teddm3, Tepsin, Tesk1, Tex264, Tex36, Tfap2c,
Tfcp2l1, Tfpi, Tfrc, Tgif1, Tgif2, Tha1, Thbs2, Thra, Thrap3, Ticam1, Ticrr, Tigar, Timm22, Timm8b, Tinagl1, Tiparp, Tjp2, Tjp3, Tk1, Tle2, Tle3, Tle5, Tle6, Tlnrd1, Tlr3,
Tlx2, Tm4sf5, Tm7sf2, Tmc6, Tmc8, Tmco4, Tmeff1, Tmem11, Tmem131, Tmem135, Tmem143, Tmem145, Tmem14c, Tmem161b, Tmem177, Tmem253, Tmem37, Tmem38a, Tmem39a, Tmem60, Tmem70, Tmod3, Tmx2, Tnfaip8, Tnfrsf13c,
Tnfsf13, Tnip1, Tnnt3, Tob1, Tomm40l, Tonsl, Tpd52, Tprn, Tram2, Trap1, Trappc5, Trh, Trib3, Trim25, Trim34a, Trim46, Trim62, Trim7, Trim8, Trmt61a, Trp53, Trp53bp1, Trp53inp1, Trp53inp2, Trpt1,
Tsc2, Tsc22d4, Tsen34, Tspan15, Tspan17, Tspan9, Tssk3, Ttk, Ttc16, Ttc24, Ttl, Ttll6, Ttpa, Ttyh3, Tuba1b, Tubb2b, Tubb3, Tuft1, Tulp3, Twsg1, Txlng, Txndc12, Txnrd2, U2surp, Uba3,
Ubald2, Ubc, Ube2b, Ube2c, Ube2t, Ubox5, Ubxn2a, Uchl1, Uck1, Uck2, Ufd1, Ufm1, Ugt1a5, Uhrf2, Ulk1, Unc13a, Unc50, Upp1, Uqcr10, Uqcrc1, Use1, Usp1, Usp10, Usp21, Usp43,
Usp44, Usp48, Usp5, Utf1, Utp11, Utrn, Vat1, Vcl, Vdac1, Vegfb, Vegfc, Vim, Vps11, Vwa3a, Wasf3, Wdfy3, Wfdc2, Wiz, Wnt11, Wnt16, Wnt8a, Wrap53, Wsb2, Wwox, X99384,
Xrn2, Ypel2, Ywhag, Zbtb40, Zc3hav1, Zcchc7, Zfat, Zfp106, Zfp13, Zfp146, Zfp148, Zfp212, Zfp28, Zfp280c, Zfp3, Zfp36l1, Zfp395, Zfp42, Zfp428, Zfp444, Zfp469, Zfp526, Zfp57, Zfp593, Zfp655,
Zfp704, Zfp819, Zfr2, Zfyve28, Zic2, Zic5, Zkscan14, Zkscan5, Zmat5, Zmynd12, Zmynd8, Znrd2, Zscan10
